Organism: Homo sapiens
Source: Enrichr library Rummagene kinases
Set type: gene sets mined from supplementary tables of open-access papers
Resource: https://rummagene.com/

Genes (13):
- CCND3 (cyclin D3)
- CUL4A (cullin 4A)
- DNMT3A (DNA methyltransferase 3 alpha)
- FAT1 (FAT atypical cadherin 1)
- GNAQ (G protein subunit alpha q)
- KDM6A (lysine demethylase 6A)
- MAF (MAF bZIP transcription factor)
- MYD88 (MYD88 innate immune signal transduction adaptor)
- PRKD2 (protein kinase D2)
- RB1 (RB transcriptional corepressor 1)
- SP140 (SP140 nuclear body protein)
- SP140L (SP140 like nuclear body protein)
- TRAF3 (TNF receptor associated factor 3)

Set: PMC10036342-Table 1.docx-0-ATM ATM
Study: PMC10036342
